# Chagas Cardiomyopathy

Organism: Homo sapiens
Source: DisGeNET, all sources
Class: Disease or Syndrome

Score 0.1 to 0.3 (4):
IL10 PCNA SLCO1B1 ILRUN

Score below 0.1, mostly text-mined (33):
CASP1 IL17A LGALS3 ACTC1 ALOX5 BDNF CXCR5 CSF3 ACE EDN1 HLA-C IL6 IL12B IL18 CXCL10 IRF3 LTA MAL MBL2 CXCL9 MMP2 MMP9 NFKBIL1 NGF TRIM21
TYK2 DDX39B ADIPOQ DDX39A SLC7A9 CD274 TIRAP MIR208B

UMLS: C0007930
